ATAD2 (Homo sapiens): relations recorded in curated interaction databases

ATAD2 interacts with ACE (IntAct) [PMID 24502978]; ACOT7 (IntAct) [PMID 24502978]; ACSBG1 (IntAct) [PMID 24502978]; AHSA1 (IntAct) [PMID 24502978]; BAG4 (IntAct/BioGRID) [PMID 25640309]; BCAR3 (IntAct/BioGRID) [PMID 25640309]; BIRC3 (BioGRID) [PMID 30948266]; BRD3 (BioGRID) [PMID 30554943]; CASP8 (IntAct/BioGRID) [PMID 25640309]; CBX3 (BioGRID) [PMID 34079125]; CD247 (IntAct) [PMID 24502978]; CENPA (BioGRID) [PMID 34079125]; CFLAR (IntAct) [PMID 24502978]; CFTR (IntAct) [PMID 36012204]; CSNK2A1 (BioGRID) [PMID 35271311]; CSNK2B (BioGRID) [PMID 35271311]; DHX9 (IntAct) [PMID 24502978]; DNASE1L3 (IntAct) [PMID 24502978]; DNHD1 (IntAct) [PMID 24502978]; DOT1L (BioGRID) [PMID 35850772]; E2F1 (BioGRID) [PMID 20855524]; E2F2 (BioGRID) [PMID 20855524]; E2F3 (BioGRID) [PMID 20855524]; E2F4 (BioGRID) [PMID 20855524]; EEF1G (IntAct) [PMID 24502978].
ATAD2 interacts with EIF5A (IntAct) [PMID 24502978]; ESR1 (IntAct/DIP/BioGRID) [PMID 17998543, 25640309, 31527615]; ESR2 (BioGRID) [PMID 29509190]; EWSR1 (IntAct) [PMID 24502978]; FANCD2 (BioGRID) [PMID 31180492]; G3BP1 (BioGRID) [PMID 26777405]; H2AZ2 (IntAct) [PMID 24502978]; H2BC10 (IntAct/BioGRID) [PMID 25281560, 34079125]; H2BC21 (BioGRID) [PMID 35271311]; H2BC4 (IntAct/BioGRID) [PMID 25281560, 34079125]; H2BC6 (IntAct/BioGRID) [PMID 25281560, 34079125]; H2BC7 (IntAct/BioGRID) [PMID 25281560, 34079125]; H2BC8 (IntAct/BioGRID) [PMID 25281560, 34079125]; H3-3A (BioGRID) [PMID 36089195]; H3-3B (BioGRID) [PMID 36089195]; H3-4 (BioGRID) [PMID 20855524]; H3C1 (IntAct/BioGRID) [PMID 25281560, 34079125, 36089195]; H3C10 (IntAct/BioGRID) [PMID 25281560, 34079125, 36089195]; H3C11 (IntAct/BioGRID) [PMID 25281560, 34079125, 36089195]; H3C12 (IntAct/BioGRID) [PMID 25281560, 34079125, 36089195]; H3C2 (IntAct/BioGRID) [PMID 25281560, 34079125, 36089195]; H3C3 (IntAct/BioGRID) [PMID 25281560, 34079125, 36089195]; H3C4 (IntAct/BioGRID) [PMID 25281560, 34079125, 36089195]; H3C6 (IntAct/BioGRID) [PMID 25281560, 34079125, 36089195]; H3C7 (IntAct/BioGRID) [PMID 25281560, 34079125, 36089195].
ATAD2 interacts with H3C8 (IntAct/BioGRID) [PMID 25281560, 34079125, 36089195]; H4C1 (IntAct/BioGRID) [PMID 20855524, 24502978]; H4C11 (IntAct/BioGRID) [PMID 20855524, 24502978]; H4C12 (IntAct/BioGRID) [PMID 20855524, 24502978]; H4C13 (IntAct/BioGRID) [PMID 20855524, 24502978]; H4C14 (IntAct/BioGRID) [PMID 20855524, 24502978]; H4C15 (IntAct/BioGRID) [PMID 20855524, 24502978]; H4C16 (IntAct/BioGRID) [PMID 20855524, 24502978]; H4C2 (IntAct/BioGRID) [PMID 20855524, 24502978]; H4C3 (IntAct/BioGRID) [PMID 20855524, 24502978]; H4C4 (IntAct/BioGRID) [PMID 20855524, 24502978]; H4C5 (IntAct/BioGRID) [PMID 20855524, 24502978]; H4C6 (IntAct/BioGRID) [PMID 20855524, 24502978]; H4C8 (IntAct/BioGRID) [PMID 20855524, 24502978]; H4C9 (IntAct/BioGRID) [PMID 20855524, 24502978]; HDAC11 (IntAct/BioGRID) [PMID 23752268]; HMGN5 (BioGRID) [PMID 35271311]; HNRNPA3 (IntAct) [PMID 24502978]; HNRNPCL2 (IntAct/BioGRID) [PMID 24502978, 33961781]; HNRNPH1 (IntAct) [PMID 24502978]; HNRNPU (IntAct) [PMID 24502978]; HRAS (BioGRID) [PMID 30639242]; IFI16 (BioGRID) [PMID 25693804]; IQANK1 (IntAct) [PMID 24502978]; LRPPRC (IntAct) [PMID 24502978].
ATAD2 interacts with MACROH2A1 (IntAct) [PMID 24502978]; MEN1 (BioGRID) [PMID 35850772]; MYC (BioGRID) [PMID 19843847, 29467282, 36424410]; NAP1L1 (IntAct) [PMID 24502978]; NCOA3 (IntAct/DIP/BioGRID) [PMID 17998543]; NLGN1 (IntAct) [PMID 24502978]; NOLC1 (IntAct) [PMID 24502978]; NPM1 (IntAct) [PMID 24502978]; NSUN5P2 (IntAct) [PMID 24502978]; NUMA1 (BioGRID) [PMID 35271311]; NUP205 (IntAct) [PMID 24502978]; NUP43 (BioGRID) [PMID 37689310]; NXF1 (BioGRID) [PMID 22658674]; PARP1 (BioGRID) [PMID 34079125, 35013556]; PDCD4 (BioGRID) [PMID 29395067]; POLE3 (BioGRID) [PMID 26344197]; PRKDC (IntAct) [PMID 24502978]; PWP2 (IntAct) [PMID 24502978]; RAB1A (IntAct) [PMID 24502978]; RALY (IntAct) [PMID 24502978]; RALYL (IntAct) [PMID 24502978]; RHOA (BioGRID) [PMID 31871319]; RHOF (BioGRID) [PMID 31871319]; RIC1 (IntAct) [PMID 24502978]; RICTOR (BioGRID) [PMID 35973513].
ATAD2 interacts with RPS27A (IntAct) [PMID 24502978]; SF3B3 (IntAct) [PMID 24502978]; SIRT7 (BioGRID) [PMID 22586326]; SKOR1 (IntAct) [PMID 24502978]; SLC25A5 (IntAct) [PMID 24502978]; SLX9 (BioGRID) [PMID 34780483]; SNIP1 (BioGRID) [PMID 30404004]; SNRNP40 (BioGRID) [PMID 37689310]; SPTBN2 (IntAct/BioGRID) [PMID 26496610]; STAU1 (BioGRID) [PMID 30948266]; TIPARP (BioGRID) [PMID 35439318]; TMF1 (IntAct) [PMID 24502978]; TRIM25 (BioGRID) [PMID 29117863, 35085891]; TRIM67 (BioGRID) [PMID 36215168]; UBQLN2 (BioGRID) [PMID 30442662]; VIRMA (BioGRID) [PMID 29507755]; VPS33A (BioGRID) [PMID 29778605]; WDR76 (BioGRID) [PMID 31353912].